GO term: subapical complex
Species: Rattus norvegicus
Database: Gene Ontology annotations
Description: The most apical region of the lateral plasma membrane of an invertebrate epithelial cell. The subapical complex lies above the zonula adherens and the septate junction, and is comparable to the position of the tight junction of vertebrate cells.
Identifier: GO:0035003
Parent terms: is a plasma membrane protein complex; part of apical junction complex
Aspect: cellular component
Evidence codes: IEA electronic annotation; ISO sequence orthology

Genes annotated directly (5):
- Crb1 (crumbs cell polarity complex component 1): part of, IEA; ISO
- Crb2 (crumbs cell polarity complex component 2): part of, IEA; ISO
- Crb3 (crumbs cell polarity complex component 3): part of, ISO
- Mpdz (multiple PDZ domain crumbs cell polarity complex component): part of, ISO
- Patj (PATJ, crumbs cell polarity complex component): part of, ISO
